Organism: Homo sapiens
Source: miEAA, miRTarBase mature

microRNAs (14):
hsa-miR-6747-3p hsa-miR-1976 hsa-miR-4740-3p hsa-miR-4731-5p hsa-miR-335-5p hsa-miR-122-3p hsa-miR-6807-5p hsa-miR-4722-3p hsa-miR-4279 hsa-miR-4755-3p hsa-miR-6778-3p hsa-miR-5011-3p hsa-miR-6727-3p hsa-miR-5589-5p

microRNA set: LRG1
